Organism: Homo sapiens
Source: Probes & Drugs

Targets (5):
- ADORA2B (adenosine A2b receptor): biochemical pActivity 4.75
- ADORA1 (adenosine A1 receptor): biochemical pActivity 7.08; cellular pActivity 5.17
- ADORA2A (adenosine A2a receptor): biochemical pActivity 6.19
- ADORA3 (adenosine A3 receptor): biochemical pActivity 6.23
- ADA (adenosine deaminase): inhibitor; biochemical pActivity 7.0

Compound: PD016471
